Structure: preglomerular nucleus
Species: Danio rerio
Database: Alliance of Genome Resources curated wild-type expression
Description: Diencephalic nucleus which is located in the caudal tuberculum. The preglomerular nuclei make up most of the migrated nuclei within the caudal tuberculum. From Neuroanatomy of the Zebrafish Brain.
Identifier: ZFA:0001662
Parent terms: is a diencephalic nucleus; part of caudal tuberculum
Child terms with annotated genes: lateral preglomerular nucleus (18); medial preglomerular nucleus (12); rostral preglomerular nucleus (26)
Aspect: zebrafish anatomy

Genes expressed here (19):
- adcyap1a (adenylate cyclase activating polypeptide 1a): (Adult, immunohistochemistry) PMID:19235874
- comta (catechol-O-methyltransferase a): (Adult, RNA in situ) PMID:28844929
- comtb (catechol-O-methyltransferase b): (Adult, RNA in situ) PMID:28844929
- drd2a (dopamine receptor D2a): (Adult, RNA in situ) PMID:23295741
- gfod1 (Gfo/Idh/MocA-like oxidoreductase domain containing 1): (Adult, RNA in situ) PMID:32197942
- gfod2 (Gfo/Idh/MocA-like oxidoreductase domain containing 2): (Adult, RNA in situ) PMID:32197942
- grm5a (glutamate metabotropic receptor 5a): (Adult, RNA in situ) PMID:23047810
- grm5b (glutamate metabotropic receptor 5b): (Adult, RNA in situ) PMID:23047810
- grm8a (glutamate metabotropic receptor 8a): (Adult, RNA in situ) PMID:35769333
- grm8b (glutamate metabotropic receptor 8b): (Adult, RNA in situ) PMID:35769333
- mchr1a (melanin-concentrating hormone receptor 1a): (Adult, RNA in situ) PMID:19827161
- mdka (midkine a): (Adult, RNA in situ) PMID:35204047
- prr12a (proline rich 12a): (Adult, RNA in situ) PMID:38674426
- prr12b (proline rich 12b): (Adult, RNA in situ) PMID:38674426
- septin3 (septin 3): (Adult, RNA in situ) PMID:28261064
- septin5a (septin 5a): (Adult, RNA in situ) PMID:28261064
- septin5b (septin 5b): (Adult, RNA in situ) PMID:28261064
- septin8a (septin 8a): (Adult, RNA in situ) PMID:28414113
- septin8b (septin 8b): (Adult, RNA in situ) PMID:28414113

Further genes annotated to more specific terms (39):
adipor1a, adipor1b, adipor2, anos1a, anos1b, cadm1a, cadm2a, cadm2b, cadm3, cadm4, cdh6, cyp11a1.1, cyp11a1.2, cyp11c1, cyp17a1, cyp17a2, cyp21a2, dre-mir-139, dre-mir-221, dre-mir-222, fbrsl1, fdx1, fdx1b, gad1b, grm1a,
grm1b, hcrtr2, hsd3b1, hsd3b2, id2a, id3, id4, kiss1ra, pcdh17, pcdh19, pink1, ppp1r1b, setd5, zbtb18
